large field neuron
Drosophila melanogaster, Alliance of Genome Resources curated wild-type expression

Interneuron with one or more large arborization fields relative to the neuropil domain(s) it innervates.

Identifier: FBbt:00003648
Parent terms: is a interneuron
Child terms with annotated genes: large field neuron of the central complex (28)

Genes expressed here (5):
- Alp4 (Alkaline phosphatase 4): (adult stage, in situ reporter) PMID:10512977
- cv-c (crossveinless c): (adult stage, in situ reporter) PMID:10573866
- FMRFa (FMRFamide): (adult stage, in situ reporter) PMID:10512977
- lilli (lilliputian): (adult stage, in situ reporter) PMID:10512977
- 5-HT2A (5-hydroxytryptamine (serotonin) receptor 2A): (adult stage, in situ reporter) PMID:17443822

Further genes annotated to more specific terms (23):
Rdl, ChAT, PyK, SLC5A11, Nmdar2, 14-3-3zeta, 5-HT7, Gad1, Dop1R1, ple, D, Sema1a, ftz, dnc, PlexA, pdm3, VGlut, AstA-R1, hec, Poxn, oc, drk, ccb
